mitotic spindle midzone assembly (GO:0051256)
Mus musculus, miEAA, GO Annotations indirect mature

microRNAs (26):
- mmu-miR-3082-5p
- mmu-miR-298-5p
- mmu-miR-138-5p
- mmu-miR-290a-5p
- mmu-miR-5135
- mmu-miR-24-3p
- mmu-miR-3106-5p
- mmu-miR-1199-5p
- mmu-miR-546
- mmu-miR-340-5p
- mmu-miR-3066-5p
- mmu-miR-453
- mmu-miR-363-5p
- mmu-miR-709
- mmu-miR-1933-3p
- mmu-miR-5119
- mmu-miR-5101
- mmu-miR-434-3p
- mmu-miR-703
- mmu-miR-1195
- mmu-miR-1896
- mmu-miR-706
- mmu-miR-204-5p
- mmu-miR-301b-3p
- mmu-miR-3089-5p
- mmu-miR-292a-5p
